# cristae formation (GO:0042407)

Organism: Caenorhabditis elegans
Source: WormEnrichr library GO Biological Process AutoRIF Predicted zscore
Set type: genes predicted for the term from their co-expression with genes already linked to it

Genes (200):
acaa-2, acly-1, adh-5, adr-1, aldo-1, aly-3, apa-2, arp-1, atg-7, atrn-1, B0272.3, bub-3, C03H5.6, C09F9.2, C11D2.7, C16A3.5, C35E7.6, cbs-1, ccct-1, cdh-1, cdk-11.2, cec-5, chd-3, col-99, cpsf-1,
cpsf-3, D1005.6, daf-5, ddx-17, ddx-27, dgk-1, djr-1.1, dkc-1, dnj-7, dpy-23, eftu-2, egl-10, eif-2Bbeta, eif-2Bepsilon, eif-2gamma, eif-3.G, eif-3.I, elc-1, elks-1, emb-4, epi-1, F13G3.7, F14E5.2, F16B12.6, F19B10.10,
F25E5.1, F26H9.5, F46H5.4, F47B7.2, F54A3.5, faah-4, fubl-2, gap-1, gip-1, glb-20, glt-4, gmpr-1, grk-2, gsr-1, haf-3, helq-1, hpo-13, hrpc-1, hrpr-1, hxk-3, ida-1, idh-2, idhb-1, igdb-2, ilcr-1,
isw-1, jac-1, jmjd-2, K09E9.3, K09E9.4, K11H12.9, kel-20, kvs-3, lam-2, lev-10, lido-7, lin-53, lis-1, lmn-1, map-1, mat-3, mboa-6, mca-3, mcd-1, mcm-4, mcm-7, miro-1, mrps-27, mrps-31, mrps-35,
ndua-12, nduf-11, nduf-7, nduf-9, nep-2, npp-10, npp-11, npp-20, nprl-2, nra-4, nuo-1, odr-4, osm-9, paa-1, panl-2, par-6, pbs-1, pcca-1, pcn-1, pdk-1, pfk-1.1, pfs-2, phf-15, pkn-1, plrg-1,
popl-5, ppk-3, pqn-65, prp-17, prp-6, prp-9, pyr-1, R10F2.5, R166.2, R74.7, rimb-1, rme-6, rnp-5, rpa-1, rpac-40, rpb-2, rpt-2, rrf-1, ruvb-2, sars-2, sdc-1, sdc-3, sftb-1, skp-1, smc-3,
soap-1, spt-4, srab-17, srrt-1, stt-3, suca-1, sul-2, swsn-2.2, syf-1, syf-3, T02H6.1, T11F9.1, T12A2.3, T22E5.6, T28D6.6, tba-1, tba-2, tba-5, tbb-1, ten-1, toe-4, top-3B, ttx-7, twk-2, twk-39,
uaf-1, ubc-21, ubh-3, ucr-2.2, uggt-1, unc-18, unc-31, unc-33, usp-14, usp-50, utx-1, vamp-7, vps-41, vps-50, wdr-5.1, Y116A8C.27, Y45F10D.7, Y48A6C.4, Y55F3AM.13, Y55F3AR.2, Y57A10A.13, Y59C2A.2, Y62E10A.6, Y92H12BL.1, zoo-1
